Organism: Aspergillus nidulans FGSC A4
Source: Gene Ontology annotations
Aspect: cellular component
Evidence codes: IBA biological aspect of ancestor; IEA electronic annotation

Genes annotated directly (5):
- ANIA_04949: part of, IBA
- ANIA_00407 (uncharacterized protein): part of, IBA
- ANIA_07342: part of, IBA; IEA
- ANIA_05345 (uncharacterized protein): part of, IBA; IEA
- ANIA_07997: part of, IBA; IEA

GO term: transcription factor TFIIIC complex
A heterotrimeric transcription factor complex that is involved in regulating transcription from RNA polymerase III (Pol III) promoters. TFIIIC contains three conserved subunits that associate with the proximal Pol III promoter element, and additional subunits that associate with sequence elements downstream of the promoter and are more diverged among species. It also functions as a boundary element to partition genome content into distinct domains outside Pol III promoter regions.
Identifier: GO:0000127
Parent terms: is a RNA polymerase III transcription regulator complex
